Gene list: central nervous system development (GO:0007417)
Species: Drosophila melanogaster
Database: FlyEnrichr library GO Biological Process 2018
Set type: genes annotated to a Gene Ontology biological process

Genes (140):
Mmp1, Abl, eg, SmD3, Calr, gbb, Brr2, tgo, trio, ftz, Apc, cnn, Mmp2, Hem, lab, Psc, shd, spin, Dmtn, dib, sna, kuz, SoxN, chic, wit,
Cap-D2, Egfr, numb, ash2, Sce, Npc1b, CycT, elav, ac, sr, pea, rib, bwa, neur, loco, kn, Rcc1, EcR, Ctr9, gkt, Surf6, robo2, alphaTub67C, ato, ewg,
Scm, seq, Vav, fru, mid, 18w, Galphai, CycE, mas, wor, pros, mute, vnd, raw, ase, bsh, smo, dap, rho, rpr, apt, moody, Pc, exd, run,
eya, disco, ago, Fmr1, mop, nolo, Kr, sti, spo, Mad, mbc, fdl, hb, mbf1, Prp8, TBPH, tin, ey, Apc2, ap, Nrt, lbe, spg, Galphao, vvl,
Antp, dl, Delta, unpg, grim, siz, jing, glu, D, brm, robo3, N, Invadolysin, HGTX, Dr, Timp, nub, loqs, bchs, brat, svp, Ptp10D, pdm2, Lam, Pex1, if,
sc, esg, eas, Pka-R1, shg, l(1)sc, Nup358, dimm, mys, Smn, gsb, ct, Pvr, Dscam1
